Organism: Homo sapiens
Source: Probes & Drugs

Targets (8):
- CYP1A2 (cytochrome P450 family 1 subfamily A member 2): biochemical pActivity 5.6
- CYP2C19 (cytochrome P450 family 2 subfamily C member 19): biochemical pActivity 6.0
- CYP2C9 (cytochrome P450 family 2 subfamily C member 9): biochemical pActivity 5.25
- CYP2D6 (cytochrome P450 family 2 subfamily D member 6 (gene/pseudogene)): biochemical pActivity 5.6
- CYP3A4 (cytochrome P450 family 3 subfamily A member 4): biochemical pActivity 5.4
- IMPA1 (inositol monophosphatase 1): biochemical pActivity 4.55
- KMT2A (lysine methyltransferase 2A): biochemical pActivity 4.4
- MEN1 (menin 1): biochemical pActivity 4.4

Compound: PD226695
